# methylcrotonoyl-CoA carboxylase activity

Organism: Drosophila melanogaster
Source: Gene Ontology annotations
Aspect: molecular function
Evidence codes: IBA biological aspect of ancestor; IEA electronic annotation; IMP mutant phenotype; ISS sequence or structural similarity

Catalysis of the reaction: 3-methylbut-2-enoyl-CoA + ATP + bicarbonate = trans-3-methylglutaconyl-CoA + ADP + 2 H+ + phosphate.

Genes annotated directly (2):
- Mccc2 (Methylcrotonoyl-CoA carboxylase 2): contributes to, IMP (has input 3-methylbut-2-enoyl-CoA(4-); has output trans-3-methylglutaconyl-CoA(5-)) PMID:17374649; ISS; IBA | enables, IEA
- Mccc1 (Methylcrotonoyl-CoA carboxylase 1): contributes to, ISS | enables, IMP PMID:17374649

Identifier: GO:0004485
Synonyms: MCCC activity
Parent terms: is a CoA carboxylase activity
